# WDR91

Organism: Homo sapiens
Source: Harmonizome dataset Pathway Commons Protein-Protein Interactions
Set type: interacting protein
Association: protein-protein associations from low-throughput or high-throughput protein-protein interaction data
Measurement: association by data aggregation

WD repeat domain 91.  (NCBI Entrez Gene Database, 29062)

Genes (7):
- SDCBP (syndecan binding protein)
- ARIH2 (ariadne RBR E3 ubiquitin protein ligase 2)
- NUDC (nuclear distribution C, dynein complex regulator)
- HTT (huntingtin)
- STX8 (syntaxin 8)
- WWOX (WW domain containing oxidoreductase)
- CUL3 (cullin 3)

Link: http://www.ncbi.nlm.nih.gov/gene/29062
